# Leri-Weill dyschondrosteosis

Organism: Danio rerio
Source: Alliance of Genome Resources disease annotations
Evidence codes: IEA electronic annotation

An osteochondrodysplasia characterized by abnormal shortening of the forearms and lower legs, abnormal misalignment of the wrist (Madelung deformity of the wrist), and associated short stature and has material basis in heterozygous defects in the pseudoautosomal genes SHOX or SHOXY or by deletion of the SHOX downstream regulatory domain.

Associated genes (2):
- shox (shox homeobox): implicated via orthology, IEA based on SHOX (Hsa)
- shox2 (shox homeobox 2): implicated via orthology, IEA based on Shox2 (Mmu)

Identifier: DOID:0060847
Synonyms: Leri-Weil syndrome; LWD; Léri-Weill dyschondrosteosis
Parent terms: is a osteochondrodysplasia; is a Growth Disorders
